# Neognathae

Organism: Gallus gallus
Source: miEAA, MirGeneDB node family precursor

microRNAs (9):
gga-mir-1729, gga-mir-1467-1, gga-mir-1552, gga-mir-1781, gga-mir-2954, gga-mir-1559, gga-mir-1451, gga-mir-2131, gga-mir-2984
